# Wnt Signaling Pathway NetPath

Organism: Mus musculus
Source: miEAA, miRPathDB WikiPathways mature

microRNAs (13):
- mmu-miR-124-5p
- mmu-miR-143-3p
- mmu-miR-143-5p
- mmu-miR-146a-5p
- mmu-miR-146b-5p
- mmu-miR-155-5p
- mmu-miR-183-5p
- mmu-miR-203-5p
- mmu-miR-23b-5p
- mmu-miR-27a-3p
- mmu-miR-27b-3p
- mmu-miR-7650-3p
- mmu-miR-879-5p
